Disease: Hereditary Paraganglioma-Pheochromocytoma Syndrome
Species: Homo sapiens
Database: DisGeNET, all sources
UMLS: C1708353
Class: Disease or Syndrome

Score 0.3 or more (23):
- SDHC (succinate dehydrogenase complex subunit C)
- MAX (MYC associated transcriptional regulator X)
- SDHD (succinate dehydrogenase complex subunit D)
- SDHAF2 (succinate dehydrogenase complex assembly factor 2)
- SDHA (succinate dehydrogenase complex flavoprotein subunit A)
- SDHB (succinate dehydrogenase complex iron sulfur subunit B)
- TMEM127 (transmembrane protein 127)
- EPAS1 (endothelial PAS domain protein 1)
- FH (fumarate hydratase)
- GDNF (glial cell derived neurotrophic factor)
- MDH2 (malate dehydrogenase 2)
- MEN1 (menin 1)
- MET (MET proto-oncogene, receptor tyrosine kinase)
- MITF (melanocyte inducing transcription factor)
- NF1 (neurofibromin 1)
- RET (ret proto-oncogene)
- VHL (von Hippel-Lindau tumor suppressor)
- KMT2D (lysine methyltransferase 2D)
- BAP1 (BRCA1 associated deubiquitinase 1)
- MERTK (MER proto-oncogene, tyrosine kinase)
- KIF1B (kinesin family member 1B)
- EGLN1 (egl-9 family hypoxia inducible factor 1)
- EGLN2 (egl-9 family hypoxia inducible factor 2)
